NEK10 (NIMA related kinase 10)
Homo sapiens, KEA3, PhosphoNetworks.rawKSI library

Content: substrates found on protein microarrays (PhosphoNetworks)

Substrates (256):
SOX10, ATF6, SMC3, PKNOX1, MPP1, CAMKK1, CIRBP, BAX, CSDE1, MTCP1, HSPA1L, TBX20, RPA2, SSX2, CBFA2T3, TBC1D22A, MAPK1, GLRX2, PSMA6, SMNDC1, PFDN5, MAPK12, MAP2K2, NCBP2, TRIM28,
MRPL55, KHDRBS2, MIS18BP1, TRIM24, C1orf94, CDK2AP1, NUP35, HIRIP3, TXNL4A, PCK2, RBM46, PPP5C, CBFA2T2, DDX42, PIR, RAB2A, PRKAR1A, NCOA2, PITX1, CFL2, NPM3, GAPDH, SMPX, PPIH, EIF4A2,
ARHGDIB, SRSF1, GPBP1L1, STUB1, CDK6, TDP2, SND1, YWHAH, ZNF397, HHAT, ERCC6L, UBE2A, LARP4, DHX29, HLCS, EVX1, ARID3A, IRF3, SSX4, RUVBL1, SPEG, ABI2, SARS1, LMX1B, S100A11,
TCERG1, NAP1L5, POLR1C, ZNF280B, EEF1B2, CSTF2T, TAGLN2, UBE2C, LRRFIP1, HSPA2, STON1, SUPT4H1, KCNIP1, MDM2, CSRP2, BCL3, HNRNPH3, SSX3, MAGEB6, DAZAP1, UBE2B, ASAP2, ZNF784, UTP18, FOXN3,
NMRAL1, SOX5, PKM, ZNF765, GATA3, THOC1, KRCC1, SRA1, RBM3, CCDC97, SART3, MBNL3, RAD23A, SSBP4, LAS1L, ASCC1, RXRG, HK1, SUFU, UBL4B, HSF1, XPO1, MEIS2, SP100, UBE2K,
FBP1, CSRP1, SPAG7, CEP43, EIF4ENIF1, MAGED1, LINC00471, ILRUN, PSPC1, ZCCHC8, TSC22D4, NPAS2, SAFB2, SF3B1, HCLS1, PRMT3, CCDC25, EIF2AK2, RNF114, NUP133, KHDC4, DRG1, METTL3, SMYD2, PRDM10,
TK1, ZNF69, ZNF875, GSN, VHL, CCDC40, TIA1, RBBP5, RAP1A, FHL2, CSRP3, POP7, TPI1, NFATC4, HMG20B, ARNT2, PDLIM5, ZBTB34, POLD2, R3HDM2, ZNF503, SUMO1, MDM4, KLHL3, TRIM26,
TMSB4XP8, CTTN, DDX39A, EIF4H, TCEAL6, XRCC4, GPBP1, CRIP2, MAPK7, RAD23B, PSMC3, TERF2IP, BFAR, RUVBL2, FMR1, RAB5B, TRIP10, FIP1L1, TMEM256, NECAB1, MRPL10, DDX59, ACAP2, QKI, SAP30BP,
EXOSC5, SNUPN, PSIP1, ANKS1A, XRCC1, SRP9, DOK1, CPTP, UBTD2, ACOX1, ZCCHC14, ZYX, WWTR1, CSDC2, TRIM29, UBE2I, PAXBP1, SECISBP2, RBM38, ODC1, RBM17, ZNF280D, BCAS2, RPA4, ZHX1,
ZNF414, COPRS, CRABP2, CARHSP1, AQP4-AS1, ZNF428, GTF2H5, PDCD2, KHDRBS3, RAB14, TRIM69, ETS1, ZSCAN18, ABRACL, SRRM3, CRIP1, EIF4B, CAT, RNH1, ZNF81, TRIR, KHDRBS1, CNOT6, PPIE, ZSCAN32,
SRXN1, JAZF1, KCNIP2, TAF1, LZTFL1, CHGB
